Therapeutic Target Database, successful target

Drugs by highest clinical status
Approved: Cinacalcet (agonist); Etelcalcetide (modulator)
Phase 3: Encaleret
Phase 2: ASP7991 (agonist); MK-5442 (modulator)
Phase 1: ATF-936 (antagonist); AXT-914 (antagonist)
Discontinued in Phase 2: R-568 (agonist); Ronacaleret (antagonist); NPS-2143 (antagonist)
Preclinical: NPS-2390 (modulator)
Investigative: 2-Furan-2-yl-3-phenethyl-3H-quinazolin-4-one (inhibitor); 3-Phenethyl-2-phenyl-3H-quinazolin-4-one (inhibitor); 2-methyl-3-phenethyl-3H-pyrimidin-4-one (antagonist); TAK-075 (antagonist); 1-arylmethylpyrrolidin-2-yl ethanol amine (antagonist); PMID15686947C(S)-3h (antagonist); calhex 231 (modulator (allosteric modulator)); PMID15300839C17 (antagonist); AC265347 (modulator (allosteric modulator)); calindol (modulator (allosteric modulator))

Function: Senses fluctuations in the circulating calcium concentration and modulates the production of parathyroid hormone (PTH) in parathyroid glands. The activity of this receptor is mediated by a G-protein that activates a phosphatidylinositol-calcium second messenger system. The G-protein-coupled receptor activity is activated by a co-agonist mechanism: aromatic amino acids, such as Trp or Phe, act concertedly with divalent cations, such as calcium or magnesium, to achieve full receptor activation. G-protein-coupled receptor that senses changes in the extracellular concentration of calcium ions and plays a key role in maintaining calcium homeostasis.
Class: GPCR glutamate
Synonyms: hCasR; Parathyroid cell calciumreceptor; Parathyroid cell calcium-sensing receptor 1; Parathyroid calcium receptor; Parathyroid Cell calcium-sensing receptor; PCaR1; GPRC2A; CaSR
Gene: CASR
Target: Extracellular calcium-sensing receptor (CASR)
